GO term: protein guanylyltransferase activity
Species: Danio rerio
Database: Gene Ontology annotations
Description: Catalysis of the reaction: GTP + protein = diphosphate + guanylyl-protein; mediates the addition of an guanylyl (guanosine 5'-monophosphate; GMP group) to specific residues of target proteins.
Identifier: GO:0044600
Parent terms: is a guanylyltransferase activity
Aspect: molecular function
Evidence codes: IBA biological aspect of ancestor

Genes annotated directly (1):
- tslig1 (tRNA splicing ligase complex subunit 1): contributes to, IBA
